# hoxb8

Organism: Homo sapiens
Source: Harmonizome dataset GeneRIF Biological Term Annotations
Set type: biological term
Association: gene-biological term associations from literature-supported statements describing functions of genes
Measurement: association by literature curation

homeobox B8. This gene is a member of the Antp homeobox family and encodes a nuclear protein with a homeobox DNA-binding domain. It is included in a cluster of homeobox B genes located on chromosome 17. The encoded protein functions as a sequence-specific transcription factor that is involved in development. Increased expression of this gene is associated with colorectal cancer. Mice that have had the murine ortholog of this gene knocked out exhibit an excessive pathologic grooming behavior. This behavior is similar to the behavior of humans suffering from the obsessive-compulsive spectrum disorder trichotillomania. [provided by RefSeq, Jul 2008] (NCBI Entrez Gene Database, 3218)

Genes (7):
AGO2 FMR1 HOXB5 HOXB8 KLK11 MIR196A1 MIR196A2
